decreased white fat cell size
Mus musculus (genes given as human orthologs), Harmonizome dataset MPO Gene-Phenotype Associations

reduction in the size of fat cells with light coloration and few mitochondria (Mammalian Phenotype Ontology, MP_0009133)

Link: http://www.informatics.jax.org/searches/Phat.cgi?id=MP:0009133
Set type: phenotype
Association: gene-phenotype associations from phenotyping studies of knockout mice
Measurement: association by various assays depending on phenotype

Genes (31):
AGPAT2, AGTR2, ARRDC3, BSCL2, CNOT3, CRTC3, EPG5, ESRRA, FGF21, FTO, HIF1AN, LGALS12, MFSD2A, MIR378A, NCOA3, NCOR1, NCOR2, NOS3, NR1H4, NR2C2, PCK1, PHF2, PLIN1, PPARG, RAPGEF3,
RBL1, SAMD4A, SERTAD2, SRA1, TGFB1, TRIB1
